Organism: Homo sapiens
Source: ENCORI (starBase), predicted sites supported by Argonaute CLIP-seq

Targets (964):
CHN2, RNF217, GRIA4, NIBAN2, AP5S1, GJB1, TMEM8B, THY1, AGAP1, SPAG5, GJC1, RASSF5, HNRNPD, FIGN, FAM8A1, SMC1A, SMG1, AP001931.2, BSN, WFS1, CHAF1A, RPS6KA3, SIKE1, NCS1, ATF7,
SRXN1, ZNFX1, CDH13, KPNA4, CDS2, TNRC6B, TMEM63A, CPED1, GRAMD2A, NACC1, MBD3, AP000944.5, MBNL3, MED26, ITPRID2, COPS7B, NXF1, TBL1X, CASKIN2, SLC39A9, HECTD4, CHRNE, UCP2, STRADB, ACVR1B,
AC093512.2, DYRK2, ZNF518B, PCYT1A, ZNF202, INSIG1, ZMAT3, ZC3HAV1, EPB41L4A, SMARCC2, ETF1, GGT7, PTPRA, ZXDB, ABI2, EYA3, DISP2, ATP6V1A, STK40, IL17RD, RAB11B, KIAA0513, LRFN4, IDI1, TRAF7,
UBE2E3, LIFR, EIF4A3, KMT2D, ARL5B, FBXL17, RAPH1, UBE2Z, IL1R1, TIMP2, SYP, ZNRF1, AK2, SVIP, MBP, PTGR3, CSDE1, DPAGT1, SH3BGRL3, SRC, SUMF2, NUFIP2, ZNF831, BLOC1S5, ARHGAP4,
KHNYN, MRTFA, NOTCH3, RAB3D, HMGA1, SEC62, SSU72, LSM12, ZNF74, AKAP11, E2F3, PACS1, ARPIN-AP3S2, BTBD3, ENAH, KLHL9, NPTX1, ANKH, GTF3C1, RABGAP1, ABHD2, FHIP2A, HERC1, TPM3, CAV1,
ARIH1, RIMS3, C1orf216, CLTB, TULP3, DAB1, ITGA5, PLSCR3, RBM4, SPATA13, UBQLN2, DLGAP4, HECTD3, MXD4, DCAF7, GPX1, RCOR1, FAM117A, SSH1, ZFYVE26, RNF43, PPP1R3D, POLR1A, MAFF, MRPS18A,
COQ9, ARF3, FOSL1, ZDHHC3, AR, KIF3B, ABCB8, KAT14, ADAMTS6, SF3A2, TNFRSF10D, DIAPH1, SPRYD4, PNRC1, ICOSLG, RAC2, KDELR2, IGFBP4, KIAA1671, MAPK8, CRY2, PDE4A, IL2RB, CA12, TBC1D16,
NFE2L1, GMEB1, SLC44A2, NKD1, GMFB, CPNE1, TSPAN6, ADIPOR2, SV2A, CEP97, STRN, MAPKAPK2, PPP2R5E, SLC25A40, ZNF395, FKBP10, MARCHF3, FAM217B, EXOC7, RFX4, ZNF699, C20orf96, IVNS1ABP, ZDHHC6, MAZ,
PEF1, PITPNB, SPTLC1, MTSS2, KLHL21, DES, TCTA, TAF6, KATNAL1, KMT2A, SLC5A3, PALM, MAFG, OTUB1, SYPL1, CANX, NCOR2, CRAMP1, HNRNPA0, ZBTB7A, ZNF618, ATP6V0D1, TTLL4, POGZ, GLIS3,
SERTAD2, NEU3, TSPAN14, PLXNA1, GNAQ, STYX, ZNF529, SKP1, ZNF609, SAMD10, KCTD2, WNK1, MPP2, CDC50B, ANKRD52, AP001931.1, UBE3C, PROSER1, CAMK2N1, MANBAL, XIRP1, CD93, CHST3, TSPYL1, UBE2F-SCLY,
KIAA0319L, SSNA1, ADRA2A, EFHD2, CUX1, RUSC1, WDR45B, TFDP2, ARHGEF6, SPTBN1, AP2B1, EGFR, MARCHF6, DNAJB12, NUMA1, ATP6AP1, BICDL1, BRI3BP, CCND1, POLK, EPS15L1, CTDSP2, WDR33, DNMBP, CDC50A,
NDRG1, TAL1, PATL1, TENT5A, CALCOCO1, GFPT1, UBE2H, SNX30, NHSL3, CDH5, ZNF493, SMOC1, ATP1B2, DCP1A, LMBR1L, UHMK1, PAICS, CDC42EP2, TMEM200B, TRAPPC1, CTNND1, KDM2A, CCNT1, PDE7A, RIMS4,
GASK1B, ZIC2, ARCN1, OTULIN, AC093884.1, WIZ, STK24, CREB3L2, GRM5, FRMD6, HM13, NUDT3, SCD, TCF4, ACTR1A, VAMP1, EBAG9, MAPRE1, UBE2E1, ADCY6, ATP1A1, OTX1, MLXIP, FAM219B, WDFY1,
RBFOX2, NOVA2, KRT80, CPSF7, CSNK1D, EAF1, FGF2, RBPMS2, AP1G1, RAPGEF1, PPM1F, RBM14-RBM4, DDX46, COX8A, GPRC5A, DYNLL2, DIPK2B, HS6ST1, B4GALT1, IPO9, RBM33, DBNL, LUZP1, KIF21B, SPHK2,
SOS1, NT5E, TLE3, SMARCD1, MVP, SMU1, PSMD5, PREPL, TMX4, AMOTL2, LNPEP, G3BP1, MAP6D1, RAB11FIP5, KIFC2, HS3ST3B1, NRBP1, KDM5C, FOXRED2, ATP2A2, ABCA2, PYGO2, LAPTM4B, NFIX, MICALL1,
ZNF706, ELOVL2, LRP10, FZD5, SLC22A23, SLC7A1, KIF1B, STX17, SNX1, ZBTB18, TMEM127, PALM2AKAP2, GIT1, ZNF592, FBXO42, PPP3R1, LRSAM1, ATP6V0E2, DAPK1, NEMP2, GPR107, PNRC2, RNF4, ADIPOR1, CAST,
HTRA2, PTPN14, JPH4, HAND1, TMX3, CEMIP, NOL8, TEAD1, CTNNBIP1, SCLY, RAB5B, STIM1, DDX6, SMG6, EPHA2, ARNT, STX1A, HYCC2, AC131160.1, DMAC2L, AKAP13, EMP3, ARK2C, NDUFAF4, HUS1,
PPIL2, RANBP6, NARS1, ISCA2, GANAB, MCUR1, SIDT2, GNG12, RBM27, IGF2BP1, ANGPTL2, ATP11B, AL713999.1, DKK3, POU2F2, MLPH, UBE2E2, G6PC3, ABCD1, EIF4G2, SPTBN2, HIC2, BRWD3, AK4, PGAM5,
ATF6, SFPQ, TTC28, EIF1, ZDHHC21, ZMYM4, SLC6A7, FEM1A, RALB, NFYA, CYS1, BCL2L2, HSP90AB1, DAB2, MECP2, KLF3, NUP188, TMEM256-PLSCR3, STK25, RTF2, VTA1, RECK, UBQLN4, RBM18, TBC1D24,
OTUD5, CNDP2, ADAM19, NOLC1, RHBDF2, TAOK1, PEX26, GTF3C4, SLC9A6, SLC46A1, ZNF385A, RORA, SDHAF2, TMOD3, CYP26B1, ZBTB39, MSI2, SLC29A4, CYB561D1, MEF2D, FLRT2, AC068580.4, NAA50, XYLT1, SOX12,
FKBP5, FOSL2, CALU, TNKS, MRE11, ILRUN, ATP2B2, KDM7A, BMP1, SNRK, NOP9, TMED8, SAMD9, HMGB1, AHCYL1, THAP3, PAQR4, NID1, WIPF3, GNS, SH3PXD2B, SLIT2, PTPN11, TSPAN9, AP3S2,
MSRB3, RNF44, GRSF1, APEX2, E2F1, NCR3LG1, LASP1, RAF1, HDAC1, ARHGAP33, VASP, ARID1A, SLC41A1, OSBPL3, IP6K1, CDK9, FKBP4, ARPC2, PTBP3, TMEM164, SUMO3, AL135905.2, TRAPPC14, SNX3, CERS2,
TTYH3, RGP1, TGIF2, SYNGR3, VPS39, ELAVL1, NUS1, AC004687.2, NRCAM, DNAJC14, OAF, ATN1, AC091959.1, BST2, GSE1, RRP15, HADHA, TSFM, KCTD15, POM121C, LAMC1, LETMD1, MECOM, VXN, NRIP3,
ERF, B4GALT3, ARF1, CBL, GEMIN6, NR1D1, SDC4, CYB5D1, TTC33, ZNF496, PTGES, FBXO45, INO80D, DUSP7, BAZ2A, PDCD10, CEP350, KLF12, FN1, RGS4, CARHSP1, MAU2, PCDH1, KCNQ4, NDST1,
SLC17A7, GFAP, SP2, SMAD4, UBXN1, NR1H2, SLC25A29, INTS3, KLF13, ANKS6, KAT8, MID1IP1, PSME3IP1, UBTF, PPP6C, ANKRD33B, ZCCHC8, FGFR1, TP53I13, IDS, DCAF10, PIK3C2B, D2HGDH, TBC1D5, WDR20,
PHLDA1, CNTROB, ATP6V1B2, CIAPIN1, RTN3, SLC35E1, SENP5, TNPO2, ZNF614, NRARP, FAM171A1, UBE2Q1, NCLN, POU2AF1, VASH2, PIGS, SETD1A, SETD1B, HOXB9, RPS10-NUDT3, GLIPR2, SLC6A11, BLCAP, TM9SF4, PLPP6,
RNF26, CSNK1G1, AKNA, KLHL18, GNAS, LIMD2, PIP5K1C, SYMPK, TBC1D22B, TNS1, SZRD1, HAGHL, TMEM167A, ESRP2, NPHP3, TRAK1, IPO7, GPD1L, RNF157, SSBP3, API5, USF3, FKTN, KLF5, SQSTM1,
TNS3, TAGLN2, GSK3B, ANP32A, UBA6, ANP32B, TBC1D9B, PLXNA4, CRTC3, CCND3, GNG4, SLC35C1, DAAM1, RBP4, DLG3, TMEM184B, GINS4, BLTP3A, ATP13A3, ADCY2, ACVR2A, THRB, DVL3, CSNK2A1, TRAM2,
MDK, KIRREL1, SUMO1, PALS1, NFAT5, POGK, LPIN2, MAP3K9, SREK1IP1, ZNF703, MTMR3, CDC27, MTR, FRS2, BCL9, SPRY4, IKZF4, FGD1, CAMTA2, DDX18, SRCIN1, AXIN1, SNX27, OTUD4, SLC38A1,
WASF3, AC025165.3, WWTR1, PGGHG, SMURF2, PRICKLE2, CST3, CLIP1, ASB6, SH3BP5L, IQSEC1, TMEM87B, GSK3A, PEDS1-UBE2V1, LRATD2, SMIM3, SLC3A2, FKBP1A, FNDC3A, LEPROT, MTCL2, IER5, MYO9A, HELZ, SLC7A5,
CSMD1, FRMD4A, NOL4L, YWHAB, NACC2, TMEM248, CLPTM1, AXL, ADD1, ANO6, MYADM, GDF11, SETD5, NYNRIN, RPRD2, RAD1, ARID3B, CASK, PLS3, CTDNEP1, ATAD1, CMTM4, MGAT4A, SHMT2, S100PBP,
ENC1, PSMD11, PRKAA1, PSEN1, MORC4, POU2F1, SEPTIN10, SYT11, NRP2, BABAM2, ITGA10, MYCT1, CDH1, ACTR2, SMAD3, ZFP36L1, NDUFS7, PDE4DIP, CNOT12, KIAA1549L, SLC7A11, IL33, AL031708.1, COL1A1, SYNGAP1,
FOXJ3, FSTL1, IFITM10, NFIA, COX10, ROBO4, NIPSNAP1, IL2RG, GATAD2B, SLC9A1, WDFY3, ANKRD10, PTP4A1, GTF2A1, TCF25, BMP7, LCLAT1, SSBP2, PMM2, TOB2, TRIM14, NKIRAS2, MFNG, PGAM1, MSI1,
LLGL2, HMGXB4, KLHDC4, RASL10B, SIDT1, ZMIZ1, OTUD3, TP53, LPL, POM121, TRIM3, CXCL5, M6PR, ZDHHC11, ADAMTS12, TANGO2, CAMK2A, LETM1, PTMS, MADD, PARVA, MARK2, VAMP2, KRTCAP2, HIPK2,
DRG2, FAM168B, TAOK2, CSNK1E, HPS4, RAB1B, TMEM123, SLF2, QSOX1, AC009879.3, EPB41L1, ARMC6, PET117, YME1L1, UBL4A, DLAT, IGSF8, NPEPPS, ZNF70, USP22, ARHGEF39, ABLIM3, ONECUT2, MAP7D1, NKRF,
COL5A1, SCN3B, HMOX1, UBN2, UBXN4, BOD1L1, ZSCAN9, AC004593.2, TBX3, CCL22, HEG1, ZMYM3, UBE2R2, CNOT6L, HTT, UBE2V1, EFCAB14, ALDOA, PCSK9, TFRC, PDS5A, PIGQ, PDGFRA, WBP2, ABHD14B,
TMOD2, WDR1, SUPT4H1, GOLGA1, SF1, HNF4A, PSME3, SDC3, BLOC1S3, CCDC97, BCL9L, RABGEF1, MAP4, BRPF1, TTC1, KLK4, AGPAT3, TSPAN7, STK35, RFX1, VEGFA, RNF38, AC244197.3, STK10, ST3GAL1,
NHLRC2, SPATA2, EPAS1, PPP2R5A, CCNYL1, ARHGDIB, CDC42SE1, MRPS25, S100A16, CCND2, RBM14, PAK3, MCC, ITGA4, CEACAM1, SLC2A8, SMAD5, ZBTB9, WASF2, GRB2, EMP1, ELL, DLC1, NKTR, YWHAZ,
CD44, ZCCHC3, GPI, AL121758.1, UBP1, AC027644.4, IPO8, SLC7A7, ZFP90, ANO7, CBX6, FTO, CAPN1, USP34

microRNA: hsa-miR-3126-5p
